# response to L-ascorbic acid (GO:0033591)

Organism: Mus musculus
Source: miEAA, GO Annotations indirect mature

microRNAs (15):
mmu-miR-129-5p, mmu-miR-133a-3p, mmu-miR-155-5p, mmu-miR-204-5p, mmu-miR-211-5p, mmu-miR-223-3p, mmu-miR-23a-3p, mmu-miR-27a-3p, mmu-miR-2861, mmu-miR-3082-3p, mmu-miR-338-3p, mmu-miR-34c-5p, mmu-miR-455-3p, mmu-miR-467g, mmu-miR-5101
